# CHEMBL571858

Organism: Homo sapiens
Source: DSigDB
Evidence: Therapeutic Target Database

Inhibitor (4):
- HTR2A (5-hydroxytryptamine receptor 2A)
- HTR2C (5-hydroxytryptamine receptor 2C)
- HTR6 (5-hydroxytryptamine receptor 6)
- HTR7 (5-hydroxytryptamine receptor 7)
